transcription by RNA polymerase II (GO:0006366)
Mus musculus, miEAA, GO Annotations indirect mature

microRNAs (328):
mmu-let-7b-5p, mmu-let-7c-5p, mmu-miR-101a-3p, mmu-miR-101b-3p, mmu-miR-103-3p, mmu-miR-105, mmu-miR-106a-5p, mmu-miR-106b-5p, mmu-miR-10a-3p, mmu-miR-10a-5p, mmu-miR-10b-5p, mmu-miR-1187, mmu-miR-1191a, mmu-miR-1192, mmu-miR-1195, mmu-miR-1198-5p, mmu-miR-1199-5p, mmu-miR-122-5p, mmu-miR-124-3p, mmu-miR-124-5p, mmu-miR-1258-5p, mmu-miR-125a-3p, mmu-miR-125a-5p, mmu-miR-125b-1-3p, mmu-miR-125b-5p,
mmu-miR-1264-3p, mmu-miR-126a-3p, mmu-miR-126a-5p, mmu-miR-127-3p, mmu-miR-128-3p, mmu-miR-129-1-3p, mmu-miR-129-2-3p, mmu-miR-129-5p, mmu-miR-130a-3p, mmu-miR-130b-3p, mmu-miR-132-3p, mmu-miR-133a-3p, mmu-miR-134-5p, mmu-miR-135a-2-3p, mmu-miR-136-5p, mmu-miR-138-5p, mmu-miR-139-5p, mmu-miR-140-5p, mmu-miR-141-3p, mmu-miR-142a-3p, mmu-miR-142a-5p, mmu-miR-145a-5p, mmu-miR-146a-3p, mmu-miR-146a-5p, mmu-miR-146b-5p,
mmu-miR-148a-3p, mmu-miR-148b-3p, mmu-miR-149-5p, mmu-miR-150-5p, mmu-miR-152-3p, mmu-miR-153-3p, mmu-miR-155-5p, mmu-miR-15a-5p, mmu-miR-15b-5p, mmu-miR-16-5p, mmu-miR-17-5p, mmu-miR-181a-5p, mmu-miR-181b-5p, mmu-miR-181c-5p, mmu-miR-181d-5p, mmu-miR-182-5p, mmu-miR-185-5p, mmu-miR-186-5p, mmu-miR-188-3p, mmu-miR-1892, mmu-miR-1894-5p, mmu-miR-1896, mmu-miR-1897-5p, mmu-miR-1903, mmu-miR-1907,
mmu-miR-1948-3p, mmu-miR-1954, mmu-miR-195a-5p, mmu-miR-1960, mmu-miR-1971, mmu-miR-1981-5p, mmu-miR-199a-3p, mmu-miR-19a-3p, mmu-miR-19b-3p, mmu-miR-1a-3p, mmu-miR-1b-5p, mmu-miR-200a-3p, mmu-miR-200b-3p, mmu-miR-200c-3p, mmu-miR-202-3p, mmu-miR-202-5p, mmu-miR-203-3p, mmu-miR-203-5p, mmu-miR-204-5p, mmu-miR-205-5p, mmu-miR-206-3p, mmu-miR-208a-5p, mmu-miR-20a-5p, mmu-miR-20b-5p, mmu-miR-210-3p,
mmu-miR-211-5p, mmu-miR-212-3p, mmu-miR-212-5p, mmu-miR-2136, mmu-miR-216a-5p, mmu-miR-216b-5p, mmu-miR-22-3p, mmu-miR-222-3p, mmu-miR-223-3p, mmu-miR-23b-3p, mmu-miR-23b-5p, mmu-miR-24-3p, mmu-miR-25-3p, mmu-miR-26a-5p, mmu-miR-26b-5p, mmu-miR-27a-3p, mmu-miR-27a-5p, mmu-miR-27b-3p, mmu-miR-290a-3p, mmu-miR-290a-5p, mmu-miR-291a-3p, mmu-miR-292a-5p, mmu-miR-294-3p, mmu-miR-294-5p, mmu-miR-295-3p,
mmu-miR-295-5p, mmu-miR-297a-5p, mmu-miR-297b-3p, mmu-miR-297b-5p, mmu-miR-297c-5p, mmu-miR-298-5p, mmu-miR-29a-3p, mmu-miR-29b-3p, mmu-miR-29c-3p, mmu-miR-301a-3p, mmu-miR-301b-3p, mmu-miR-302a-3p, mmu-miR-302b-3p, mmu-miR-302d-3p, mmu-miR-3057-3p, mmu-miR-3059-5p, mmu-miR-3061-3p, mmu-miR-3064-5p, mmu-miR-3065-5p, mmu-miR-3066-5p, mmu-miR-3069-3p, mmu-miR-3073a-3p, mmu-miR-3078-5p, mmu-miR-3082-5p, mmu-miR-3084-3p,
mmu-miR-3085-3p, mmu-miR-3087-3p, mmu-miR-3089-5p, mmu-miR-3093-3p, mmu-miR-3093-5p, mmu-miR-3095-3p, mmu-miR-3095-5p, mmu-miR-30a-5p, mmu-miR-30b-5p, mmu-miR-30c-5p, mmu-miR-30d-5p, mmu-miR-30e-5p, mmu-miR-3101-5p, mmu-miR-3102-3p, mmu-miR-3103-3p, mmu-miR-3108-5p, mmu-miR-3110-5p, mmu-miR-320-3p, mmu-miR-322-5p, mmu-miR-323-3p, mmu-miR-323-5p, mmu-miR-324-3p, mmu-miR-326-3p, mmu-miR-329-3p, mmu-miR-330-5p,
mmu-miR-331-5p, mmu-miR-335-3p, mmu-miR-335-5p, mmu-miR-338-3p, mmu-miR-339-5p, mmu-miR-340-5p, mmu-miR-342-3p, mmu-miR-343, mmu-miR-344-3p, mmu-miR-344b-3p, mmu-miR-344d-3p, mmu-miR-344e-3p, mmu-miR-344f-3p, mmu-miR-344f-5p, mmu-miR-3470a, mmu-miR-3473c, mmu-miR-3473d, mmu-miR-3474, mmu-miR-34a-3p, mmu-miR-34a-5p, mmu-miR-34b-3p, mmu-miR-34b-5p, mmu-miR-34c-5p, mmu-miR-3572-3p, mmu-miR-362-3p,
mmu-miR-362-5p, mmu-miR-363-5p, mmu-miR-374b-5p, mmu-miR-375-3p, mmu-miR-376b-3p, mmu-miR-377-3p, mmu-miR-378a-3p, mmu-miR-378b, mmu-miR-380-3p, mmu-miR-381-3p, mmu-miR-384-3p, mmu-miR-384-5p, mmu-miR-3969, mmu-miR-3971, mmu-miR-409-3p, mmu-miR-410-3p, mmu-miR-425-5p, mmu-miR-434-3p, mmu-miR-448-3p, mmu-miR-449a-5p, mmu-miR-451a, mmu-miR-452-3p, mmu-miR-452-5p, mmu-miR-453, mmu-miR-465a-5p,
mmu-miR-465b-5p, mmu-miR-465c-5p, mmu-miR-466a-3p, mmu-miR-466a-5p, mmu-miR-466b-3p, mmu-miR-466c-3p, mmu-miR-466d-3p, mmu-miR-466d-5p, mmu-miR-466e-3p, mmu-miR-466e-5p, mmu-miR-466f-3p, mmu-miR-466h-5p, mmu-miR-466i-3p, mmu-miR-466i-5p, mmu-miR-466j, mmu-miR-466k, mmu-miR-466l-3p, mmu-miR-466l-5p, mmu-miR-466m-3p, mmu-miR-466m-5p, mmu-miR-466n-3p, mmu-miR-466n-5p, mmu-miR-466o-3p, mmu-miR-466p-3p, mmu-miR-466p-5p,
mmu-miR-466q, mmu-miR-467f, mmu-miR-467g, mmu-miR-470-5p, mmu-miR-486a-5p, mmu-miR-491-5p, mmu-miR-495-3p, mmu-miR-497a-5p, mmu-miR-501-5p, mmu-miR-503-5p, mmu-miR-5098, mmu-miR-5101, mmu-miR-5106, mmu-miR-511-3p, mmu-miR-511-5p, mmu-miR-5110, mmu-miR-5113, mmu-miR-5120, mmu-miR-5123, mmu-miR-5125, mmu-miR-5129-5p, mmu-miR-5135, mmu-miR-539-3p, mmu-miR-541-5p, mmu-miR-543-3p,
mmu-miR-544-3p, mmu-miR-5626-3p, mmu-miR-582-5p, mmu-miR-590-3p, mmu-miR-592-5p, mmu-miR-615-3p, mmu-miR-615-5p, mmu-miR-664-3p, mmu-miR-669b-5p, mmu-miR-669c-3p, mmu-miR-669d-5p, mmu-miR-669f-3p, mmu-miR-669h-3p, mmu-miR-669i, mmu-miR-669j, mmu-miR-669k-3p, mmu-miR-669m-3p, mmu-miR-669m-5p, mmu-miR-669n, mmu-miR-672-3p, mmu-miR-674-5p, mmu-miR-680, mmu-miR-684, mmu-miR-686, mmu-miR-687,
mmu-miR-690, mmu-miR-691, mmu-miR-692, mmu-miR-694, mmu-miR-6998-3p, mmu-miR-7018-5p, mmu-miR-7025-5p, mmu-miR-703, mmu-miR-706, mmu-miR-709, mmu-miR-712-5p, mmu-miR-7220-5p, mmu-miR-741-3p, mmu-miR-743a-3p, mmu-miR-743b-3p, mmu-miR-758-3p, mmu-miR-759, mmu-miR-760-5p, mmu-miR-764-3p, mmu-miR-7a-5p, mmu-miR-7b-5p, mmu-miR-873a-5p, mmu-miR-883a-5p, mmu-miR-9-5p, mmu-miR-92a-2-5p,
mmu-miR-92a-3p, mmu-miR-93-5p, mmu-miR-96-5p
